pawr
Homo sapiens, Harmonizome dataset GeneRIF Biological Term Annotations

PRKC, apoptosis, WT1, regulator. The tumor suppressor WT1 represses and activates transcription. The protein encoded by this gene is a WT1-interacting protein that itself functions as a transcriptional repressor. It contains a putative leucine zipper domain which interacts with the zinc finger DNA binding domain of WT1. This protein is specifically upregulated during apoptosis of prostate cells. [provided by RefSeq, Jul 2008] (NCBI Entrez Gene Database, 5074)

Set type: biological term
Association: gene-biological term associations from literature-supported statements describing functions of genes
Measurement: association by literature curation

Genes (3):
- PITX2 (paired like homeodomain 2)
- PWAR4 (Prader Willi/Angelman region RNA 4)
- PAWR (pro-apoptotic WT1 regulator)
